NCAPG (Homo sapiens): relations recorded in curated interaction databases

NCAPG interacts with AARSD1 (IntAct/BioGRID) [PMID 28514442]; ACACA (BioGRID) [PMID 35831314]; ACBD3 (BioGRID) [PMID 35831314]; ACE2 (BioGRID) [PMID 36057605]; ACTR1A (BioGRID) [PMID 35831314]; ADRM1 (BioGRID) [PMID 35831314]; AHCYL1 (BioGRID) [PMID 35831314]; ALK (IntAct) [PMID 14968112]; AMPD2 (BioGRID) [PMID 35831314]; ARCN1 (BioGRID) [PMID 35831314]; ARF6 (IntAct) [PMID 17353931]; ARPC1A (IntAct/BioGRID) [PMID 26186194, 28514442, 33961781]; ARRDC1 (IntAct/BioGRID) [PMID 26186194, 28514442, 33961781]; AURKA (BioGRID) [PMID 32989298]; B3GAT3 (BioGRID) [PMID 33961781]; B3GNT2 (BioGRID) [PMID 33961781]; BIRC3 (BioGRID) [PMID 30948266]; BMP1 (IntAct/BioGRID) [PMID 28514442, 33961781]; BRD4 (BioGRID) [PMID 32416067]; BTNL9 (BioGRID) [PMID 33961781]; BZW1 (BioGRID) [PMID 35831314]; C19orf38 (BioGRID) [PMID 33961781]; C3AR1 (IntAct/BioGRID) [PMID 28514442]; C3orf18 (BioGRID) [PMID 33961781]; C9orf78 (BioGRID) [PMID 35241646].
NCAPG interacts with CCAR2 (BioGRID) [PMID 22863883]; CDH19 (BioGRID) [PMID 28514442, 33961781]; CDK1 (BioGRID) [PMID 11136719]; CFTR (IntAct/BioGRID) [PMID 26618866, 36012204]; CHCHD2P9 (IntAct) [PMID 24981860]; CHD4 (BioGRID) [PMID 35831314]; CHRM4 (IntAct/BioGRID) [PMID 28514442]; CMTM5 (BioGRID) [PMID 33961781]; CTCF (BioGRID) [PMID 35831314]; CUL3 (IntAct/BioGRID) [PMID 21145461]; CYB5B (BioGRID) [PMID 33961781]; CYB5R3 (IntAct/BioGRID) [PMID 30021884]; CYLD (BioGRID) [PMID 31067453]; DCTN2 (BioGRID) [PMID 35831314]; DDX60 (IntAct/BioGRID) [PMID 30833792]; DERL2 (BioGRID) [PMID 33961781]; DNAJA1 (BioGRID) [PMID 35831314]; DNAJC30 (BioGRID) [PMID 33957083]; DNMT3B (BioGRID/HPRD) [PMID 15148359]; DPEP1 (IntAct/BioGRID) [PMID 28514442, 33961781]; DTX3L (BioGRID) [PMID 26166704]; E2F1 (BIND) [PMID 12808131]; E2F3 (IntAct) [PMID 22157815]; EEF1AKMT3 (BioGRID) [PMID 33961781]; EFNB1 (BioGRID) [PMID 33961781].
NCAPG interacts with EFTUD2 (BioGRID) [PMID 28515276]; EGFR (BioGRID) [PMID 24797263]; EGLN3 (BioGRID) [PMID 26972000]; EML4 (BioGRID) [PMID 35831314]; EPS15L1 (BioGRID) [PMID 22863883]; ESR1 (BioGRID) [PMID 26166704]; ESR2 (BioGRID) [PMID 29509190]; FBXO32 (BioGRID) [PMID 33462405]; FBXW7 (BioGRID) [PMID 33658012]; FEN1 (BioGRID) [PMID 16543152]; FLII (BioGRID) [PMID 35831314]; FNBP1 (BioGRID) [PMID 35831314]; FOXA3 (IntAct/BioGRID) [PMID 25609649]; FOXL1 (IntAct/BioGRID) [PMID 25609649]; FUZ (IntAct/BioGRID) [PMID 28514442, 33961781]; FZD10 (IntAct/BioGRID) [PMID 28514442, 33961781]; GAPVD1 (BioGRID) [PMID 35831314]; GGH (BioGRID) [PMID 33961781]; GOLGA3 (BioGRID) [PMID 35831314]; GOLGA4 (BioGRID) [PMID 35831314]; GPR137B (IntAct/BioGRID) [PMID 26186194, 28514442, 33961781]; GPR17 (BioGRID) [PMID 33961781]; GPRC5D (BioGRID) [PMID 33961781]; H2AC4 (BioGRID) [PMID 27248496]; H2AC8 (BioGRID) [PMID 27248496].
NCAPG interacts with H2AP (BioGRID) [PMID 33961781]; HARS2 (BioGRID) [PMID 33961781]; HDAC1 (BioGRID) [PMID 35831314]; HDAC2 (BioGRID) [PMID 35831314]; HDDC3 (BioGRID) [PMID 33961781]; HECTD1 (BioGRID) [PMID 26166704]; HNF1A (BIND) [PMID 14988562]; HNF4A (BIND) [PMID 14988562]; HNRNPU (BioGRID) [PMID 35831314]; HSF2 (BIND/HPRD) [PMID 15662014]; HSPA8 (BioGRID) [PMID 32687490, 35831314]; HTR2C (IntAct/BioGRID) [PMID 28514442]; HTR6 (BioGRID) [PMID 23027611]; INTU (IntAct/BioGRID) [PMID 28514442, 33961781]; IPO4 (BioGRID) [PMID 35831314]; IQGAP1 (BioGRID) [PMID 35831314]; KCNMB3 (BioGRID) [PMID 33961781]; KDM1A (BioGRID) [PMID 35831314]; KHDRBS1 (BioGRID) [PMID 35831314]; KPNA2 (BioGRID) [PMID 35831314]; LARP7 (BioGRID) [PMID 29845934]; LGALS9 (BioGRID) [PMID 31995728]; LIG3 (BioGRID) [PMID 16543152]; LMBR1L (BioGRID) [PMID 31073040]; LRPPRC (BioGRID) [PMID 35831314].
NCAPG interacts with LRRFIP1 (BioGRID) [PMID 35831314]; MAGIX (BioGRID) [PMID 26186194]; MAS1 (IntAct/BioGRID) [PMID 28514442, 33961781]; MATR3 (BioGRID) [PMID 35831314]; MAX (BIND) [PMID 12808131]; MCM6 (BioGRID) [PMID 35831314]; MED20 (IntAct/BioGRID) [PMID 25281560]; MED23 (IntAct/BioGRID) [PMID 25281560]; MED4 (IntAct/BioGRID) [PMID 25281560]; MRPL42 (BioGRID) [PMID 33961781]; MTA2 (BioGRID) [PMID 35831314]; MYC (BIND/BioGRID) [PMID 12808131, 29467282]; MYH10 (BioGRID) [PMID 35831314]; MYH9 (BioGRID) [PMID 35831314]; NASP (BioGRID) [PMID 35831314]; NCAPD2 (IntAct/BioGRID) [PMID 11136719, 14532007, 17268547, 22863883, 22939629, 24981860 and 3 more]; NCAPH (IntAct/BioGRID) [PMID 11136719, 14532007, 17268547, 22863883, 22939629, 24981860 and 5 more]; NCAPH2 (BioGRID) [PMID 26166704]; NPM1 (IntAct/BioGRID) [PMID 14968112]; NR2C2 (BioGRID) [PMID 30463901]; NTRK1 (BioGRID) [PMID 25921289]; NUP62 (IntAct/DIP) [PMID 25435324]; OCIAD1 (BioGRID) [PMID 33961781]; ONECUT1 (BIND) [PMID 14988562]; PACC1 (BioGRID) [PMID 33961781].
NCAPG interacts with PARP1 (BioGRID) [PMID 16543152, 35831314]; PAXIP1 (BioGRID) [PMID 22990118]; PIP (BioGRID) [PMID 33961781]; PLEC (BioGRID) [PMID 22863883]; PLEKHA4 (BioGRID) [PMID 31091453]; PNMA8A (BioGRID) [PMID 33961781]; POLB (BioGRID) [PMID 16543152]; POLD1 (BioGRID) [PMID 16543152]; PPP2R1A (BioGRID) [PMID 35831314]; PPP2R2A (BioGRID) [PMID 35831314]; PPP3CA (IntAct/BioGRID) [PMID 27880917]; PPP6R3 (BioGRID) [PMID 35831314]; PRC1 (BioGRID) [PMID 31586073]; PRKAR2A (BioGRID) [PMID 35831314]; PRKCSH (BioGRID) [PMID 35831314]; PRMT1 (BioGRID) [PMID 35831314]; PRMT5 (BioGRID) [PMID 35831314]; PRMT8 (BioGRID) [PMID 33961781]; PRSS1 (IntAct/BioGRID) [PMID 24981860]; PSMC5 (BioGRID) [PMID 35831314]; PSMD1 (BioGRID) [PMID 35831314]; PTGES3L-AARSD1 (IntAct/BioGRID) [PMID 28514442]; PTP4A3 (IntAct/BioGRID) [PMID 17353931]; QKI (BioGRID) [PMID 33961781]; RAD21 (BioGRID) [PMID 22145905].
NCAPG interacts with RARA (BioGRID) [PMID 14968112]; RBBP4 (BioGRID) [PMID 35831314]; RBBP7 (BioGRID) [PMID 35831314]; RBM25 (BioGRID) [PMID 35831314]; RCOR1 (BioGRID) [PMID 35831314]; RECQL4 (BioGRID) [PMID 29229926]; RHOBTB2 (BioGRID) [PMID 31871319]; RHOF (BioGRID) [PMID 31871319]; RNH1 (BioGRID) [PMID 35831314]; RO60 (BioGRID) [PMID 35831314]; RUVBL1 (BioGRID) [PMID 35831314]; RUVBL2 (BioGRID) [PMID 35831314]; S100A2 (BioGRID) [PMID 33961781]; SART1 (BioGRID) [PMID 35831314]; SERBP1 (BioGRID) [PMID 33961781]; SF3B2 (BioGRID) [PMID 35831314]; SLCO1A2 (BioGRID) [PMID 28514442, 33961781]; SMARCA5 (BioGRID) [PMID 35831314]; SMARCC1 (BioGRID) [PMID 35831314]; SMC2 (IntAct/BioGRID) [PMID 11136719, 14532007, 17268547, 22863883, 22939629, 24981860 and 3 more]; SMC4 (IntAct/BioGRID) [PMID 11136719, 14532007, 22863883, 22939629, 24981860, 26166704 and 2 more]; SMPX (BioGRID) [PMID 24981860]; SNAI1 (BioGRID) [PMID 29331416]; SNCA (BioGRID) [PMID 36634849]; SNW1 (IntAct/BioGRID) [PMID 20467437].
NCAPG interacts with SPAG9 (BioGRID) [PMID 35831314]; STIP1 (BioGRID) [PMID 33239621]; SUMO2 (BioGRID) [PMID 32786267]; SUZ12 (BioGRID) [PMID 27634302]; TAF1 (BIND) [PMID 12808131]; TIPARP (BioGRID) [PMID 35439318]; TNFSF13B (IntAct/BioGRID) [PMID 26186194, 28514442, 30833792, 33961781]; TNPO1 (BioGRID) [PMID 35831314]; TNPO2 (BioGRID) [PMID 35831314]; TRIM14 (BioGRID) [PMID 29053956]; TRIM28 (BioGRID) [PMID 29955894]; TRIM67 (BioGRID) [PMID 36215168]; TUBA1B (IntAct/BioGRID) [PMID 24981860, 35831314]; TUBB2B (BioGRID) [PMID 33961781]; TUBB4B (BioGRID) [PMID 35831314]; U2AF2 (BioGRID) [PMID 35831314]; UBC (BioGRID) [PMID 26166704]; UBXN6 (BioGRID) [PMID 33961781]; USP15 (BioGRID) [PMID 35831314]; VARS1 (BioGRID) [PMID 35831314]; VCP (BioGRID) [PMID 35831314]; VIRMA (BioGRID) [PMID 29507755]; VTA1 (BioGRID) [PMID 35831314]; WDHD1 (BioGRID) [PMID 35831314]; XRCC1 (BioGRID) [PMID 16543152, 35831314].
NCAPG interacts with XRCC4 (BioGRID) [PMID 35831314]; ZNF598 (BioGRID) [PMID 28685749]; ZRANB1 (BioGRID) [PMID 35944360].
NCAPG is in a complex with NCAPD2 (IntAct/CORUM) [PMID 10958694, 11136719, 11250156, 14681455, 15823530, 16543152 and 3 more]; NCAPH (IntAct/CORUM) [PMID 10958694, 11136719, 11250156, 14681455, 15823530, 16543152 and 3 more]; PARP1 (CORUM) [PMID 16543152]; SMC2 (IntAct/CORUM) [PMID 10958694, 11136719, 11250156, 14681455, 15823530, 16543152 and 3 more]; SMC4 (IntAct/CORUM) [PMID 10958694, 11136719, 11250156, 14681455, 15823530, 16543152 and 3 more]; XRCC1 (CORUM) [PMID 16543152].